Organism: Homo sapiens
Source: Enrichr library PFOCR Pathways 2023
Set type: genes read from a pathway figure of a published paper
Resource: https://pfocr.wikipathways.org/

Genes (18):
PITPNB, RING1, ERRFI1, TNFSF13, DIO2, CREB1, IMP3, SGK1, PLEKHF2, LITAF, CREM, MCAM, HOMER1, TFRC, TSC22D3, WNK1, JMJD6, DDIT3

Gene set: PMC4412144 F3
Study: PMC4412144
